Organism: Xenopus laevis
Source: Alliance of Genome Resources disease annotations
Evidence codes: IEA electronic annotation

Associated genes (10):
- cpb2.S (carboxypeptidase B2 S homeolog): marker via orthology, IEA based on CPB2 (Hsa)
- il1b.L (interleukin 1 beta L homeolog): implicated via orthology, IEA based on IL1B (Hsa)
- calr.L (calreticulin homeolog L): implicated via orthology, IEA based on CALR (Hsa)
- thpo.S (thrombopoietin S homeolog): implicated via orthology, IEA based on THPO (Hsa)
- cpb2.L (carboxypeptidase B2 L homeolog): marker via orthology, IEA based on CPB2 (Hsa)
- thpo.L (thrombopoietin L homeolog): implicated via orthology, IEA based on THPO (Hsa)
- il1b.S (interleukin 1 beta S homeolog): implicated via orthology, IEA based on IL1B (Hsa)
- jak2.L (Janus kinase 2 (a protein tyrosine kinase) L homeolog): implicated via orthology, IEA based on JAK2 (Hsa)
- jak2.S (Janus kinase 2 (a protein tyrosine kinase) S homeolog): implicated via orthology, IEA based on JAK2 (Hsa)
- calr.S (calreticulin homeolog S): implicated via orthology, IEA based on CALR (Hsa)

Further genes annotated to more specific terms (9):
cd40lg.S, vcam1.S, cd36.L, sh2b3.S, cd36.S, vwf.L, vcam1.L, sh2b3.L, cd40lg.L

Disease: thrombocytosis
A blood platelet disease that is characterized by the presence of high platelet counts in the blood.
Identifier: DOID:2228
Synonyms: thrombocythaemia; thrombocythemia; thrombocythemias; thrombocytoses
Parent terms: is a myeloid neoplasm; is a blood platelet disease
Child terms with annotated genes: essential thrombocythemia (15)
